# Lewy body core

Organism: Homo sapiens
Source: Gene Ontology annotations
Aspect: cellular component
Evidence codes: IDA direct assay

The center portion of a Lewy body. In Parkinson's disease, it contains a matted meshwork of filaments.

Genes annotated directly (3):
- HERPUD1 (homocysteine inducible ER protein with ubiquitin like domain 1): located in, IDA PMID:19788048
- FBXO7 (F-box protein 7): located in, IDA (part of substantia nigra; part of locus ceruleus) PMID:23656991
- ATF4 (activating transcription factor 4): located in, IDA (part of substantia nigra; part of neuron) PMID:23392669

Identifier: GO:1990037
Parent terms: is a cellular anatomical structure; part of Lewy body
